# neuropeptide signaling pathway

Organism: Homo sapiens
Source: Harmonizome dataset GO Biological Process Annotations 2023
Set type: biological process
Association: gene-biological process associations from curated gene annotations
Measurement: association by literature curation

The series of molecular signals generated as a consequence of a peptide neurotransmitter binding to a cell surface receptor. (Gene Ontology, GO_0007218)

Genes (69):
ADCYAP1, AGRP, CMKLR2, CPE, CYSLTR1, CYSLTR2, ECEL1, GAL, GALR1, GALR2, GALR3, GLRA1, GLRA2, GLRB, GPR149, GPR37, GPR83, GPR84, GRP, HCRTR1, HCRTR2, KISS1R, LTB4R, LTB4R2, MCHR1,
MCHR2, NMU, NMUR1, NMUR2, NPBWR1, NPBWR2, NPPA, NPPB, NPSR1, NPVF, NPY, NTS, NTSR1, NTSR2, NXPH2, NXPH3, NXPH4, OPRD1, OPRK1, OPRL1, OPRM1, PDYN, PENK, PNOC, PPY,
PTGDR2, PYY, PYY3, QRFP, RAPGEF2, RELA, RXFP3, RXFP4, SORCS1, SORCS2, SORCS3, SORL1, SORT1, SSTR1, SSTR2, SSTR3, SSTR4, SSTR5, UTS2R

Link: http://amigo.geneontology.org/amigo/term/GO_0007218
